Gene set: TP63 22573176 ChIP-Seq HFKS Human (part 1 of 2)
Species: Homo sapiens
Database: Enrichr library ChEA 2022
Study: PMID:22573176
Set type: target genes near binding peaks of a transcription factor in ChIP experiments
Resource: https://maayanlab.cloud/chea3/

Genes (3314):
RPUSD2, S100A16, NAA20, SPSB4, ATP6V1H, NHEJ1, KCTD20, MGAT1, KIF13A, DAP, SOBP, POLR3G, DDHD1, PCDHGA9, PCDHGB4, CTAGE4, MYH9, MICB, DRGX, RPS2, PSD3, PPIL1, DEPDC1B, PPRC1, PLEKHG6,
LRRFIP1, KLHL21, TNFRSF25, CIRBP, ADCY4, MAP7D2, OVOL1, CNTNAP1, G0S2, LIME1, CAPN11, ZBTB17, BTRC, RNF215, RALBP1, FBXL6, SPMIP8, MTAP, SIPA1L3, ECHDC3, CUTC, DSC3, VAPB, TMED9, TAB3,
TRIM31, PEG10, TMEM89, SH2D5, CST6, LRRC52, TNNC1, FNDC8, PCDHGB1, DOCK8, NUAK1, SYVN1, FTSJ1, TSSK1B, CCL14, RNF135, FOXA3, PELI1, SRP68, FNDC3A, PTGIS, C1QBP, AXIN1, ELMO1, TTBK2,
EIF2B2, SLC2A4RG, PLOD3, RARG, CNN3, ADAD2, ZNF212, CDON, GATAD2A, CBL, ATP1A2, CEBPE, UGT1A6, LAMB3, FIS1, PADI1, RDH11, TELO2, PDK2, PFDN1, CCL11, ST7L, ZNRF4, FETUB, CAPS,
DHX58, NOS1, BDH1, SLC25A44, SUPT4H1, DTNB, CCDC74A, OSBPL10, TNFRSF1A, PRDM11, EDC4, STOX2, IDI1, PKD1, RPL8, RIMS1, DDHD2, CPA6, NR2F6, ZNF513, TXNRD1, POLR3GL, PYGO2, GTF2H4, KCNK4,
PSMD7, SCNN1B, NTN4, HRAS, MYB, HRH3, CLCN7, RPL36, FOXK1, SYK, PLXNB3, LYSMD4, SCN4A, TNS1, CD82, BBX, ZFAND3, EPHX2, KDM4B, XKRX, SAR1A, MAML2, TACC2, EPHA6, PDZD7,
KLF6, PTGFRN, AKR1B10, SLC38A4, ADAMTS16, NT5DC1, EDNRB, NDUFV1, RNF38, CIB2, MMP1, KCTD12, SLC46A1, TMCO4, PTK2B, FLII, PCDHGB3, ENOX1, CXCR5, GSK3A, CREB1, ALG5, CADM4, PROK1, TTC1,
DDX59, MKNK1, PCDHGA3, CNOT12, LCE4A, PPP1R14B, CSRP2, DCAF8, SYT7, SLC6A11, PDCL3, DNAJB12, PDPK1, FOXR1, SLC25A29, NLRP1, KREMEN1, KRT13, GALT, DAGLB, MYH15, ANXA2, TRAPPC3, DDI2, GABPB1,
TP53AIP1, RIPK1, SCD5, BLID, PYGM, PLXNC1, OLFM2, DSG1, PLCD1, TRPC7, EP400, CLCN1, OR6B3, SLC38A8, FMO5, FABP4, ARAP3, ATG2A, SRPK3, OXR1, SLC7A4, TGM5, SSR4, DMRTB1, RPL10A,
SLAMF7, GAL3ST3, NSUN6, SETD4, SPATA20, CD84, LDLRAP1, CDK5RAP1, AFF1, BCL3, ANKRD34A, CIDEA, ZFYVE27, TMOD2, PRKRIP1, HINT2, IRGQ, PAFAH1B3, SLC47A2, RIOK3, COMMD7, CDK17, MASP2, ZNF576, CHMP1A,
DEGS2, CSRP3, PSMA6, UBAP1, CHRNE, ASTL, AIF1, NFATC4, RABGAP1L, KLHL2, STK10, GPX3, LGR4, IL1RN, DNAJC18, BAHD1, HUS1B, FAM110A, SRRM5, SPATC1, SYT11, ADAP2, KANK1, OAS3, SLC25A47,
LANCL3, LCE2A, EPM2AIP1, WASF1, HSPA4L, BRWD1, ZNF789, MLC1, DPP9, HLF, LAD1, AKNAD1, GSPT1, CD177, UBE3B, PADI6, DRC8, PLA2R1, TTC39A, PRR7, ANKLE2, CD79B, TUBG1, HBS1L, TSPO2,
FTO, OTOP2, DLGAP1, PCDHGA4, LPAR3, FPR1, EDARADD, UHRF1, IRAK2, PTPRB, EDEM2, ZDHHC3, NRP1, ABCC4, FADS3, ASB2, PCDHGB5, POLRMT, RERE, MLH3, SYMPK, PRTN3, RPLP0, DOCK10, OSBPL6,
CASKIN1, BBS10, PARVA, CPO, PARP6, ORAI2, ATP6V0A1, EPS15L1, LMF2, RALGPS1, ANGPT4, SLC5A10, RPS6KA6, KLK6, CHURC1, RRP12, PCYT1A, UBA7, TNIP1, ABCD1, RTN4R, EFCAB6, SLCO3A1, ERAP1, ATP6V0C,
COL19A1, TGM4, FGF9, POM121C, PIAS4, USP28, FCGR2B, SACK1F, ITPKB, ELF4, TRMT112, IKZF1, NOM1, KRT31, ZCCHC14, WDR24, HNRNPA1, IGF2R, VWA1, YWHAG, HSD11B1L, SLC25A28, HCRTR1, PEF1, ATG10,
MPPED1, GPR146, TXNRD2, TXNDC8, GABPB2, ZNF843, NUTF2, MNX1, PLAUR, TSHB, TLR10, LMBRD2, FLYWCH1, WHR1, ARHGEF18, CRYBB1, COL7A1, NFE2, PSD4, UGT1A9, ADARB1, ZNF827, PPAN-P2RY11, PCDHGA11, BZW2,
CEP120, ANKFY1, SLC9A6, UGGT2, ZNHIT2, SLC7A5, USP24, MYL10, LCOR, HEG1, TBCD, TTLL7, CTXN1, UBE2G1, FAM153B, ST6GALNAC1, SMUG1, ZNF580, DOCK3, CKLF, TSPAN5, FBXL20, SH3BP4, ZNF222, DPEP1,
PRKCQ, GPX8, ARHGEF17, OLR1, LMAN2L, IL1A, BAG5, CELF3, SEPHS2, ZDHHC17, CCDC146, RHOB, COX8A, GSDMC, CD99, RNASEL, MEIS2, ABHD14A, RAET1E, FBXO46, FABP3, NRXN1, PGPEP1L, TAS1R1, USP31,
MT1M, RNF128, TBC1D2, SLC25A31, PROS1, SPATS2L, FAM53B, WDR90, TXNIP, COMP, POLR1C, FJX1, GSTA1, FBRSL1, CGB8, UBE2Z, CSHL1, HRH1, OAS2, MPP7, PA2G4, GPR153, SYNPO, C2CD2, HDAC5,
CSTA, VPS54, CENPB, NRN1L, SYT9, POFUT1, CBX5, CCL15, SLC25A33, MED22, ASXL2, KIF17, RAB4A, SRCIN1, PBX3, IFNG, BCHE, NUP188, ISOC2, SART3, LSM14B, AGPAT2, GRB10, MYT1, CCNL2,
CTCF, PFKP, LRRC58, LRRC36, RNF152, ARHGEF16, ARMC7, SYNPO2, BMP6, ZNF304, DNAAF19, CMTM6, NACAD, ECSCR, ZSCAN21, SNCG, ETNK1, N4BP1, ZDHHC11, CES3, RP1L1, DLX2, PEX16, TNR, CCPG1,
FAT2, ZBTB48, PTGES, SH3BP1, MRPL1, AGRN, SRRM3, LGALS3BP, THEM4, PEX14, GSC2, SLC4A3, CCDC63, TNFSF15, RPS15, CLTB, SLC2A9, ST3GAL5, TRH, CDC42, ELK4, TCF7, SLC39A11, CLPTM1L, PEBP4,
PPIA, DAB2IP, SPAG17, ALDH1A2, LGALS9C, MYOF, ATP6V0D1, RHBDD1, RHBDL1, LMAN1L, PLEKHH3, ELANE, SORT1, TTC7A, AP2B1, SLC12A3, IFI30, KCNG1, GNB1L, GTPBP1, TMEM45A, NCS1, KSR1, SPAG8, COL18A1,
CACNA1F, PRAM1, CCDC73, DENND2A, LAMC2, LEMD2, FANCI, ZNF25, LRFN5, POU5F1B, NLRC5, WFDC12, GDA, IGFBP2, USO1, GIT1, PLEKHG5, WDR33, DIP2A, S100A11, CYP24A1, SPATA21, SAFB, IRF5, CEBPA,
IPPK, HOXD12, GPATCH3, SYNRG, PROCR, P2RX6, WWOX, PIN4, ZBTB33, UBLCP1, SYN2, TMEM165, SOS1, TBC1D1, WASF3, CDCP2, SMCP, OBSCN, ABCC11, SLC45A1, MYCBPAP, PPIB, SYNGR2, B9D2, FBXW2,
DUSP4, RAC3, TREH, HJURP, PDE6H, GLRA3, ETF1, GDPD5, LY6E, PXN, ABCA7, GALNT14, TFCP2, UPK3B, ZNF428, ENTPD8, OCA2, POMZP3, PGLYRP3, TYMP, RPS7, LBR, TSKS, CAGE1, NANS,
FAM89A, YKT6, AIP, CBY3, CASP3, PRKAB1, ULBP1, MT2A, CHST5, AKR1A1, WNT16, SUN2, SLAMF9, CAMK1D, RNF44, ZCCHC3, KIF16B, DMTF1, SRGAP2, RCOR3, ABHD14B, NPR2, HS6ST3, GNL3, MCM5,
USP2, SAMD8, OSBP2, DUSP13B, CCDC28A, SIRPB1, B4GALT7, ANP32A, PSMG3, SLC22A16, CADM1, RALGAPA2, SACM1L, TGM2, SHROOM2, CDH3, EXOSC1, GRINA, FLOT1, ABI3BP, ARSI, LHPP, PPP1R9B, MAP2K3, NUP93,
KRT14, ELMO2, MAPT, TMEM63B, SMYD4, LPAR1, MIDN, SLC1A4, EPAS1, PALMD, SOCS1, PLOD1, HNF4A, TIMM17A, MTX3, PGAM1, KRT25, CSGALNACT2, TXNDC2, TEAD1, ATP1A1, ME1, AJAP1, CACNG5, CHRNB1,
COASY, TXNDC5, OSTF1, TCF25, TH, CDH4, NHLRC2, CLDN11, DNTT, RPA2, DSC1, GTF3C5, DUOXA1, AP2S1, SLC22A3, DPY30, TM9SF3, TOP1, CD52, ABCA4, TMIGD1, NDUFB10, ANLN, BLNK, ROPN1,
FRMD1, LHX2, RPS21, CCDC157, KLHL31, AMBP, ARMC10, ABTB2, CCDC6, KCNJ1, TRIM71, PFN3, MALT1, AKR1B15, WDR37, RGS3, ZFAT, CTRL, NOBOX, PTK7, KRT15, TMEM216, PIWIL3, VSIG10, TUBB,
ZNF526, NRG2, KCNJ5, KNCN, TIPARP, KRT5, IRF1, CCR5, HTR1D, CCRL2, TSC1, TNP2, TRIM72, NFE2L1, BCL9L, BBOX1, CD58, ST3GAL3, SMARCA4, ACSL1, PSG9, MTMR14, TMEM168, ARHGAP25, GRAP2,
CREB3L2, JUND, USF1, HP1BP3, PPIL6, LRRC15, DNAJC7, VPS4B, COL5A1, CD99L2, IRF2BP1, RAPGEF5, FOXJ1, CALML3, ADAM12, NCF1, TYSND1, B4GALNT4, ZNF319, CPSF4L, PARP3, COG6, GNAI2, MAP1LC3A, DNMT3A,
ZSCAN5A, ING5, LCTL, MOV10L1, MFN2, SNRPD3, ANKRD39, KRTAP17-1, IL38, ATRX, SF3B2, ZNF12, SIN3A, SEMA6B, UQCR10, FREM2, XRCC6, STARD6, ABHD6, SIGLEC15, SP6, DPH5, CLDN23, SLC10A6, GPN2,
THRSP, TFEB, OTUD7B, ADRM1, BCAP31, LETM1, GSTA5, NARS2, HNRNPR, ABAT, HIP1R, PPP1R13L, SLC22A15, HOXC12, CRAT, TRIM73, RNF175, PRSS54, TRIM43B, TTC7B, TCF4, RC3H1, RELT, KRT77, TMEM8B,
ACER2, SLC29A3, TGFB3, UBAC1, MED27, RPS6KC1, CPT1A, IFT140, KDM2A, S100A10, VPS13A, FAM168A, SPPL3, TANC1, ITPR3, BGLAP, ZBTB46, CREB3L1, ATXN10, ULK4, LYN, EIF2S1, WNT7B, MFSD6, RAC1,
ARID1B, ITGA9, WLS, CPAMD8, SPRR2G, AKR1B1, SPEG, ANKRD13D, TMEM52, ANXA8L1, IFIT3, FAM185A, SEC24B, TACR2, KCNIP3, GTF2H2C, CSDC2, MCAT, TULP1, MLF2, LRP11, POLDIP3, SNX27, MIXL1, CHST11,
CPLX2, CHCHD5, MED15, ZNF589, AP1B1, CELA3A, NTSR1, HM13, SLC25A34, IFI27L2, LMOD2, GNS, DLX3, ITGA11, TRAF7, BIRC3, LAMA5, ASS1, DNAJC8, SSH3, NEB, GATAD1, POU2F2, ACACB, PPP1R13B,
FAM120B, OTUD7A, DNMT1, RIN2, FARP1, PIF1, MET, UMODL1, QSOX2, BLCAP, PTDSS2, SYDE2, IGSF3, FMO1, PABPN1L, BTBD2, MICA, WNK2, SPNS2, ABCD4, TMEM51, FBXO32, PTCD1, RPL7L1, GUCY2D,
HIGD2A, AQP10, TRIO, MAP2K1, EIF1AD, GAK, ANXA13, POMT2, GNAQ, MIF, TBC1D14, ATP11B, ALDH4A1, SPOCK1, CYB561, CDC42EP4, CCDC62, SLC28A3, TBL3, SLC7A8, AIFM1, CCT7, FBP1, PCSK6, GOLGA4,
CA5A, TUBGCP2, ZNF155, KRT33B, BCAR1, DPM3, KLK5, OCIAD2, LNX2, NFIB, RBM4B, HSBP1L1, RPF2, EXD3, GPR68, MAGIX, UNC5CL, FBXO41, CEACAM20, ZMPSTE24, PYROXD2, POLR2J3, CCDC88C, SENP3, SEMA3B,
KIAA1958, XPNPEP3, SRGAP3, TEAD2, ZNF683, MACROD1, TPST1, MAPK1, NOC3L, HMGCS2, EHD3, EPPK1, CYP2W1, INPP5D, MYBPHL, PHF7, BDKRB2, PRSS50, ADRA2B, SLC17A8, KIF25, INPP1, FUT5, CLEC10A, WDR1,
ABCD3, CFD, NRCAM, TLN2, CYB5R1, PDIA5, OAS1, PTGS2, TYW1B, GLIS1, HOXD8, ARHGAP11A, STAT4, ADAMTSL3, EXOSC7, IL31RA, PEX11G, PYCR2, TMEFF2, TMEM39A, CACNA1I, RNF217, NUDCD3, SLAMF6, ZDHHC18,
FMN1, RAB15, DUS3L, ESRRG, UBQLN2, ZFP57, HEATR6, GRAP, GGA2, RCAN1, IL13RA2, ASB13, PIK3CB, TEAD3, ITLN2, ITGA2B, ITPRIPL2, MED24, TACC3, GOLPH3L, LCE5A, RIMKLB, GLYCTK, SGCG, TNXB,
NUCKS1, USHBP1, TMEM204, STK39, PKHD1L1, SOX10, ATPAF1, SAMD4A, AACS, RBP2, DUS1L, STARD5, TSC2, MLH1, ALLC, HOMER3, DLX1, EPN3, FLRT2, ASB1, ETV3, SFN, MCF2L, MRPS6, ZNF7,
GABBR2, SERPINB11, NAGLU, ZNF696, AMMECR1L, OCRL, CDK2AP2, LBH, HOXC6, INSC, CA7, BCL11A, PCCB, KLHL36, NOC4L, NT5C2, PBXIP1, EFTUD2, MYO18A, TAS2R60, CDC42SE1, RIMS4, EEFSEC, SORBS2, HOXC13,
LRRC45, PDPR, CEBPG, CENPA, PPM1G, THAP3, TMEM201, SLC22A17, SLC13A2, FXYD2, CSH1, INTU, CPN2, CKMT1A, PDLIM4, DLX4, KCNH2, ARV1, XRCC3, TNPO3, SACK1H, CHD6, ATXN3L, KEAP1, GPR25,
ITGB7, FANCE, PSMA7, TBX4, GRHL2, TNRC6B, PLEKHA6, SFT2D3, UBR1, CORO1C, ZNF324B, ITPKC, HCLS1, RHOF, SH3RF2, TNFRSF19, SPRY4, HAS1, TMEM140, CABP2, ZNF430, DHX33, ZFPM1, SLC22A13, NRXN2,
SLCO2B1, RAB26, TPP2, CALB2, AVPI1, KLF11, IDH3A, VEGFC, MYL12A, PI4K2B, AGRP, TECR, PPARD, KRT33A, ZNF517, MRPL49, PLEK2, IL25, CKMT1B, TIMM44, SOCS3, TMEM120B, LIMS3, OR10V1, SLC23A2,
RCN3, CACNB4, ALS2CL, EEIG1, ZWILCH, HIVEP2, MAS1, EGR1, DCXR, ZNF267, PCDHGA5, POLR1D, LSM6, ENAH, ARHGEF10L, SLC20A2, NAT8, RNF151, CREB5, ASGR2, DSC2, PTMA, SAMD14, STRN4, PIGQ,
ROCK1, MORC3, NFAM1, LIMD1, FSTL5, MEIS1, EXOSC8, KLF3, PAX7, RNH1, SMARCA2, DISP2, DNAH3, PYDC1, FOXD3, ZNF57, BAD, KRT7, CKB, MPND, IQSEC1, ZNF30, MYO18B, RAB18, RCSD1,
SNTA1, ATG4D, EIF3M, GAMT, MAP7D1, ALDH7A1, SEMA4G, VPS33B, SNX17, DEF6, PPP2R5C, PRDM2, CANT1, SOX6, SEL1L, POLR3E, IL20RB, FBLIM1, FOXH1, GUCA2B, MAP3K6, NRBF2, EFNA1, ATP1B3, CUL1,
CIB1, CGB5, DYNLRB2, ETV4, LRP10, ANKRD35, BDKRB1, PTTG1IP, PROM2, FBXO17, SPINT2, EZH2, ARID5A, CLYBL, CABLES2, PHF13, UBFD1, CGB7, ALOX12, TIAM1, PEX1, CHAT, PADI3, MYL12B, CCL27,
DUOX1, FOXI2, TUBA4A, RASL10B, SEMA3G, FGFR3, U2AF2, FILIP1L, PRM1, ERICH1, GPX2, CCDC14, METTL3, ATP1B1, DOCK6, FSTL3, PAQR6, ERBB3, PSKH1, PSMB10, GOLIM4, TNK2, RALA, AFAP1, POLR3D,
CAV1, RABIF, ADAMTS8, PEA15, ABHD2, NDUFA11, XRN2, P2RY11, PTGER4, FAH, TFDP2, CACHD1, IFI16, CAPZB, KLC4, ZNF606, ITGB3BP, GTF3C2, SLC26A1, STXBP1, PHKA2, CHST3, LOXL1, FKBP14, CTSK,
DTX4, SAMD3, SH3GL1, KDM6B, GJB5, ATL2, SLC39A6, FOXO3, MAGI1, MAEA, GRK7, APRT, RNASE11, RPL10, DCP2, ANKS1A, ABCC3, PSRC1, LHX3, SCAP, BCOR, RYR1, FOXRED2, PRDM15, NPNT,
CCDC12, TK1, TAF11, MYLK, TTLL1, HSPBAP1, PWP2, NOP16, ZNF423, MTA3, KIFC3, SCPEP1, TET3, HK1, ZDHHC1, CXCR2, BCL7A, HDLBP, RASIP1, PINX1, TMEM278, HHIP, MUC17, ARMC6, AKNA,
MAMDC2, TBL1XR1, MRPL20, QPCT, KCNS1, COX7A2L, NUP88, CDRT15L2, PDCD4, ANO4, TBC1D24, FABP7, PDCD1LG2, CPNE9, TIPIN, KRT1, GUCA1B, EBAG9, RAI1, SEC16B, SPRR1A, SMAD6, N4BP2L2, FKBP9, TRIP12,
KCNA7, STAM2, GTF2H2, LPP, RHBDD2, LMO2, USP40, BRD4, IGSF8, SMPDL3A, PLP2, DAZAP1, ZNF710, HSD17B1, AKR1E2, FLI1, NCAPH2, DNAJB1, BRD9, CRADD, KDM4A, GLIS2, COL16A1, BCL2L13, MPV17L,
CELSR2, CLSTN1, PFKFB3, ADCK5, RPH3AL, CYTH4, TNK1, AGBL5, ELOVL6, PIM2, PBX1, SLC18A3, GALNS, TNFSF9, GUF1, SNN, KATNB1, TTBK1, PKNOX1, FOLR3, HOXD9, DNM1L, TAF15, HOXC4, XKR6,
PPARA, ZNF3, SYTL1, CCNH, VILL, ADNP, COL21A1, CHAF1A, UNC13A, MYOT, UTS2R, CPNE7, IKBKE, KIAA1328, GPR62, PLEKHA5, ACOT11, IPO13, CCDC54, MBLAC2, POLR1B, CPXM2, GON4L, GAS2L2, POFUT2,
KLC1, MAP3K4, MGAT5, ADAMTS15, MS4A15, HAS3, RNASEK, SYPL1, ISCU, MRPL14, PGAM5, FXR2, PXT1, PTPRE, RNF126, SEMA3F, NDUFA10, LUZP1, RPAIN, AKAP12, RHOT2, KCNJ6, LMTK2, CD44, FGF11,
GPD1L, CRYL1, XPO6, PCDHGA6, TRAPPC6A, CRB2, PCDHGB6, LCE1A, MAML3, PAPPA2, SLCO4A1, TTYH3, INS-IGF2, EDIL3, SRD5A3, FGD6, XRCC1, TPPP3, FBXO27, TM7SF2, CTNNA1, COL4A2, TMEM40, TNFRSF17, PRKAR1A,
ZMYM1, GLI4, STOML1, LSM4, CNGB1, TLK2, ALMS1, WNT10A, MARK1, UBE2U, CTNND1, SNTN, RBP1, EPB41L5, STAT1, GFAP, FER1L5, REPIN1, PDZRN3, SPIRE2, SALL2, RAB11FIP4, NSMCE4A, DAD1, E2F3,
ITGB5, ALKBH4, VSX2, DHRS12, TMEM43, PACSIN2, ZNF652, GINS2, PDXP, TRIM74, IL16, BRSK1, CDK18, LIPG, FBP2, WNT4, UBE3C, NOL11, LEFTY2, ITGB4, TNFSF4, CHGA, DUOXA2, ADAMTSL4, TGFB1I1,
WWTR1, BTBD10, PHGR1, EXOC3L2, CAPNS2, NXPH4, MASP1, LRRN2, SCARB1, MOCS1, WDR59, DIDO1, PLAC9, MED16, ARMC8, TEX101, PRKCA, ZNF853, CMTM1, CCDC85C, DGCR2, UBTD2, SPTBN5, CD276, TRIOBP,
CBLC, PRDX5, SPAM1, ZNF345, RANBP10, ONECUT3, ITGB6, ACVRL1, P4HB, MSRA, ZNF358, MAP1LC3B2, PCDHGC4, TXNDC11, AQP3, TEX2, SULT1A1, FUS, BIN1, ZNF281, AURKA, NPHP4, STARD13, TTC39C, YIPF3
